AQP3 (Homo sapiens): relations recorded in curated interaction databases

AQP3 interacts with ABCB7 (BioGRID) [PMID 33961781]; ABCB8 (BioGRID) [PMID 33961781]; ABHD12 (BioGRID) [PMID 33961781]; ABHD17B (BioGRID) [PMID 33961781]; ACAD10 (BioGRID) [PMID 33961781]; ACSF2 (BioGRID) [PMID 33961781]; ACSL1 (BioGRID) [PMID 33961781]; ADAR (BioGRID) [PMID 33961781]; ADIPOR1 (BioGRID) [PMID 33961781]; AGPAT2 (BioGRID) [PMID 33961781]; AGPAT5 (BioGRID) [PMID 33961781]; APOOL (BioGRID) [PMID 33961781]; ARMC6 (BioGRID) [PMID 33961781]; ATAD1 (BioGRID) [PMID 33961781]; ATP2A3 (BioGRID) [PMID 33961781]; ATP5MJ (BioGRID) [PMID 33961781]; ATP6V1H (BioGRID) [PMID 33961781]; AUP1 (BioGRID) [PMID 33961781]; BDH1 (BioGRID) [PMID 33961781]; BMPR1A (BioGRID) [PMID 33961781]; BTAF1 (BioGRID) [PMID 33961781]; C14orf180 (IntAct/BioGRID) [PMID 32296183]; CAV1 (BioGRID) [PMID 14675200]; CD79A (IntAct/BioGRID) [PMID 32296183]; CDKAL1 (BioGRID) [PMID 33961781].
AQP3 interacts with CDS1 (BioGRID) [PMID 33961781]; CDS2 (BioGRID) [PMID 33961781]; CLCN2 (BioGRID) [PMID 33961781]; CLN6 (BioGRID) [PMID 33961781]; CLPTM1L (BioGRID) [PMID 33961781]; COQ8B (BioGRID) [PMID 33961781]; COX15 (BioGRID) [PMID 33961781]; COX6A1 (BioGRID) [PMID 33961781]; CPT1A (BioGRID) [PMID 33961781]; CSE1L (BioGRID) [PMID 33961781]; CYB5R1 (BioGRID) [PMID 33961781]; CYBC1 (BioGRID) [PMID 33961781]; CYFIP2 (BioGRID) [PMID 33961781]; CYP24A1 (BioGRID) [PMID 33961781]; CYP2S1 (BioGRID) [PMID 33961781]; DDX39A (BioGRID) [PMID 32393512]; DHRS4 (BioGRID) [PMID 33961781]; DHRS7B (BioGRID) [PMID 33961781]; DMXL2 (BioGRID) [PMID 33961781]; DNAAF5 (BioGRID) [PMID 33961781]; DNAJC1 (BioGRID) [PMID 33961781]; DNAJC19 (BioGRID) [PMID 33961781]; DNM1 (BioGRID) [PMID 33961781]; DYM (BioGRID) [PMID 33961781]; ECE1 (BioGRID) [PMID 33961781].
AQP3 interacts with ECHDC1 (BioGRID) [PMID 33961781]; ECPAS (BioGRID) [PMID 33961781]; EFR3A (BioGRID) [PMID 33961781]; ELAVL1 (BioGRID) [PMID 19322201]; ERAP1 (BioGRID) [PMID 33961781]; ERBB2 (BioGRID) [PMID 33961781]; ERG28 (IntAct/BioGRID) [PMID 32296183]; ERGIC3 (IntAct/BioGRID) [PMID 32296183]; EVI2B (IntAct/BioGRID) [PMID 32296183]; F2RL1 (BioGRID) [PMID 33961781]; FAM209A (IntAct/BioGRID) [PMID 32296183]; FAM241A (BioGRID) [PMID 33961781]; FAM91A1 (BioGRID) [PMID 33961781]; FANCD2 (BioGRID) [PMID 33961781]; FASTKD1 (BioGRID) [PMID 33961781]; FASTKD5 (BioGRID) [PMID 33961781]; FIS1 (BioGRID) [PMID 33961781]; FITM2 (BioGRID) [PMID 33961781]; GCN1 (BioGRID) [PMID 33961781]; GGCX (BioGRID) [PMID 33961781]; GIMAP5 (IntAct/BioGRID) [PMID 32296183]; GLG1 (BioGRID) [PMID 33961781]; GPAT4 (BioGRID) [PMID 33961781]; GPD2 (BioGRID) [PMID 33961781]; GPR152 (IntAct/BioGRID) [PMID 32296183].
AQP3 interacts with GPR89A (BioGRID) [PMID 33961781]; GPR89B (BioGRID) [PMID 33961781]; GPX8 (IntAct/BioGRID) [PMID 32296183]; HAX1 (BioGRID) [PMID 33961781]; HIBADH (IntAct/BioGRID) [PMID 32296183]; HIP1R (BioGRID) [PMID 33961781]; HLA-C (BioGRID) [PMID 33961781]; HLA-F (BioGRID) [PMID 33961781]; HLTF (BioGRID) [PMID 33961781]; HNF1A (BIND) [PMID 14988562]; HNF4A (BIND) [PMID 14988562]; HNRNPH1 (BioGRID) [PMID 26760575]; HSPA12B (BioGRID) [PMID 33961781]; ICAM1 (BioGRID) [PMID 33961781]; ICAM5 (BioGRID) [PMID 33961781]; ICMT (BioGRID) [PMID 33961781]; IFITM3 (BioGRID) [PMID 33961781]; INTS1 (BioGRID) [PMID 33961781]; INTS5 (BioGRID) [PMID 33961781]; IRAK1 (BioGRID) [PMID 33961781]; ITPRIPL2 (BioGRID) [PMID 33961781]; KIRREL1 (BioGRID) [PMID 33961781]; KITLG (BioGRID) [PMID 33961781]; LEUTX (IntAct/BioGRID) [PMID 32296183]; LGALS3 (BioGRID) [PMID 33961781].
AQP3 interacts with LMBRD2 (BioGRID) [PMID 33961781]; LMNA (BioGRID) [PMID 24623722]; LNPEP (BioGRID) [PMID 33961781]; LPCAT3 (BioGRID) [PMID 33961781]; LPCAT4 (BioGRID) [PMID 33961781]; LPGAT1 (BioGRID) [PMID 33961781]; LYPLA1 (BioGRID) [PMID 33961781]; MAN1B1 (BioGRID) [PMID 33961781]; MFF (IntAct/BioGRID) [PMID 32296183]; MGST3 (IntAct/BioGRID) [PMID 32296183]; MICU2 (BioGRID) [PMID 33961781]; MMP15 (BioGRID) [PMID 33961781]; MON2 (BioGRID) [PMID 33961781]; MPC2 (BioGRID) [PMID 33961781]; MRM1 (IntAct/BioGRID) [PMID 32296183]; MSI1 (BioGRID) [PMID 33961781]; MSMO1 (BioGRID) [PMID 33961781]; MT-ND5 (BioGRID) [PMID 33961781]; MTFP1 (BioGRID) [PMID 33961781]; MTX1 (BioGRID) [PMID 33961781]; MTX3 (BioGRID) [PMID 33961781]; MUC1 (IntAct/BioGRID) [PMID 32296183]; MYO19 (BioGRID) [PMID 33961781]; NAT14 (BioGRID) [PMID 33961781]; NDUFA12 (BioGRID) [PMID 33961781].
AQP3 interacts with NDUFA3 (BioGRID) [PMID 33961781]; NDUFB3 (BioGRID) [PMID 33961781]; NDUFB5 (BioGRID) [PMID 33961781]; NDUFB8 (BioGRID) [PMID 33961781]; NDUFS4 (BioGRID) [PMID 33961781]; NDUFV3 (BioGRID) [PMID 33961781]; NOMO1 (BioGRID) [PMID 33961781]; OCLN (BioGRID) [PMID 33961781]; OLFM4 (IntAct/BioGRID) [PMID 32296183]; ORMDL1 (BioGRID) [PMID 33961781]; ORMDL3 (BioGRID) [PMID 33961781]; PALD1 (BioGRID) [PMID 33961781]; PAM16 (BioGRID) [PMID 33961781]; PANK4 (BioGRID) [PMID 33961781]; PDXDC1 (BioGRID) [PMID 33961781]; PEX16 (BioGRID) [PMID 33961781]; PEX3 (BioGRID) [PMID 33961781]; PGAP4 (BioGRID) [PMID 33961781]; PGM3 (BioGRID) [PMID 33961781]; PIGG (BioGRID) [PMID 33961781]; PIGW (BioGRID) [PMID 33961781]; PISD (BioGRID) [PMID 33961781]; PLD2 (BioGRID/HPRD) [PMID 14675200]; PLP2 (IntAct/BioGRID) [PMID 32296183]; POMGNT1 (BioGRID) [PMID 33961781].
AQP3 interacts with POMK (BioGRID) [PMID 33961781]; POU2F2 (BioGRID) [PMID 33961781]; PTDSS2 (BioGRID) [PMID 33961781]; PTPMT1 (BioGRID) [PMID 33961781]; PXMP2 (BioGRID) [PMID 33961781]; RAB29 (BioGRID) [PMID 33961781]; RAB38 (BioGRID) [PMID 33961781]; RARS2 (BioGRID) [PMID 33961781]; RER1 (BioGRID) [PMID 33961781]; RFT1 (BioGRID) [PMID 33961781]; RHBDF2 (BioGRID) [PMID 33961781]; RTL8C (BioGRID) [PMID 33961781]; RUSF1 (BioGRID) [PMID 33961781]; SAMM50 (BioGRID) [PMID 33961781]; SAR1A (IntAct/BioGRID) [PMID 32296183]; SCAMP2 (BioGRID) [PMID 33961781]; SEC61A2 (BioGRID) [PMID 33961781]; SFXN3 (BioGRID) [PMID 33961781]; SFXN5 (BioGRID) [PMID 33961781]; SGPL1 (IntAct/BioGRID) [PMID 32296183]; SLC1A1 (BioGRID) [PMID 33961781]; SLC25A17 (BioGRID) [PMID 33961781]; SLC25A23 (BioGRID) [PMID 33961781]; SLC25A24 (BioGRID) [PMID 33961781]; SLC25A25 (BioGRID) [PMID 33961781].
AQP3 interacts with SLC25A3 (BioGRID) [PMID 33961781]; SLC25A35 (BioGRID) [PMID 33961781]; SLC25A4 (BioGRID) [PMID 33961781]; SLC25A40 (BioGRID) [PMID 33961781]; SLC25A46 (BioGRID) [PMID 33961781]; SLC25A6 (BioGRID) [PMID 33961781]; SLC27A3 (BioGRID) [PMID 33961781]; SLC30A9 (BioGRID) [PMID 33961781]; SLC33A1 (BioGRID) [PMID 33961781]; SLC35E1 (BioGRID) [PMID 33961781]; SLC35F6 (BioGRID) [PMID 33961781]; SLC39A10 (BioGRID) [PMID 33961781]; SLC5A3 (BioGRID) [PMID 33961781]; SLC7A2 (BioGRID) [PMID 33961781]; SLC7A3 (BioGRID) [PMID 33961781]; SMAP2 (BioGRID) [PMID 33961781]; SMG7 (BioGRID) [PMID 33961781]; SMIM8 (BioGRID) [PMID 33961781]; SMPD4 (BioGRID) [PMID 33961781]; SORT1 (BioGRID) [PMID 33961781]; SPG7 (BioGRID) [PMID 33961781]; SPINT1 (BioGRID) [PMID 33961781]; SPNS1 (BioGRID) [PMID 33961781]; SRPRA (BioGRID) [PMID 33961781]; SSMEM1 (IntAct/BioGRID) [PMID 32296183].
AQP3 interacts with STAT1 (BioGRID) [PMID 33961781]; STX17 (BioGRID) [PMID 33961781]; STX1A (IntAct/BioGRID) [PMID 32296183]; SURF1 (BioGRID) [PMID 33961781]; TAP1 (BioGRID) [PMID 33961781]; TBC1D9B (BioGRID) [PMID 33961781]; TELO2 (BioGRID) [PMID 33961781]; TFB2M (BioGRID) [PMID 33961781]; THADA (BioGRID) [PMID 33961781]; TIMM29 (BioGRID) [PMID 33961781]; TIMMDC1 (BioGRID) [PMID 33961781]; TMEM107 (IntAct/BioGRID) [PMID 32296183]; TMEM177 (BioGRID) [PMID 33961781]; TMEM209 (BioGRID) [PMID 33961781]; TMEM263 (BioGRID) [PMID 33961781]; TMEM42 (IntAct/BioGRID) [PMID 32296183]; TMEM86A (IntAct/BioGRID) [PMID 32296183]; TNF (IntAct/BioGRID) [PMID 32296183]; TNPO2 (BioGRID) [PMID 33961781]; TOMM22 (BioGRID) [PMID 33961781]; TRAPPC5 (BioGRID) [PMID 33961781]; TSPO (BioGRID) [PMID 33961781]; TUBA1A (BioGRID) [PMID 33961781]; TUBA1C (BioGRID) [PMID 33961781]; TUBA4A (BioGRID) [PMID 33961781].
AQP3 interacts with TUBB (BioGRID) [PMID 33961781]; TUBB3 (BioGRID) [PMID 33961781]; TUBB8 (BioGRID) [PMID 33961781]; TVP23C (BioGRID) [PMID 33961781]; UBXN8 (BioGRID) [PMID 33961781]; UNC93B1 (BioGRID) [PMID 33961781]; URB2 (BioGRID) [PMID 33961781]; VASN (IntAct/BioGRID) [PMID 32296183]; VPS51 (BioGRID) [PMID 33961781]; VPS52 (BioGRID) [PMID 33961781]; VTI1B (BioGRID) [PMID 33961781]; WDFY3 (BioGRID) [PMID 33961781]; WDR11 (BioGRID) [PMID 33961781]; XPO1 (BioGRID) [PMID 33961781]; XPO5 (BioGRID) [PMID 33961781]; ZNF609 (BioGRID) [PMID 33961781].